Organism: Caenorhabditis elegans
Source: Gene Ontology annotations
Aspect: cellular component
Evidence codes: IEA electronic annotation

Genes annotated directly (2):
- clic-1 (Clathrin light chain): part of, IEA
- chc-1 (putative clathrin heavy chain 1): part of, IEA

Further genes annotated to more specific terms (5):
apa-2, aps-2, dpy-23, unc-17, unc-41

GO term: clathrin coat of coated pit
The coat found on coated pits and the coated vesicles derived from coated pits; comprises clathrin and the AP-2 adaptor complex.
Identifier: GO:0030132
Parent terms: is a clathrin coat; is a plasma membrane protein complex; part of clathrin-coated pit
Child terms with annotated genes: AP-2 adaptor complex (5)
